attachment of GPI anchor to protein (GO:0016255)
Homo sapiens, miEAA, GO Annotations indirect mature

microRNAs (69):
hsa-let-7b-5p hsa-let-7e-5p hsa-miR-1-3p hsa-miR-1200 hsa-miR-1257 hsa-miR-125a-3p hsa-miR-1299 hsa-miR-16-5p hsa-miR-17-5p hsa-miR-181a-5p hsa-miR-181b-5p hsa-miR-181c-5p hsa-miR-181d-5p hsa-miR-1908-5p hsa-miR-19a-3p hsa-miR-19b-3p hsa-miR-26a-5p hsa-miR-29a-3p hsa-miR-29b-3p hsa-miR-29c-3p hsa-miR-301a-5p hsa-miR-301b-5p hsa-miR-3065-3p hsa-miR-3153 hsa-miR-3157-5p
hsa-miR-331-3p hsa-miR-335-5p hsa-miR-340-3p hsa-miR-34a-5p hsa-miR-3660 hsa-miR-3672 hsa-miR-3934-5p hsa-miR-4324 hsa-miR-4526 hsa-miR-4662a-5p hsa-miR-4668-5p hsa-miR-4676-5p hsa-miR-4684-5p hsa-miR-4782-5p hsa-miR-4786-5p hsa-miR-4790-3p hsa-miR-516b-5p hsa-miR-544b hsa-miR-548c-3p hsa-miR-5706 hsa-miR-575 hsa-miR-590-3p hsa-miR-6128 hsa-miR-642a-3p hsa-miR-642b-3p
hsa-miR-663a hsa-miR-6719-3p hsa-miR-6730-3p hsa-miR-6733-5p hsa-miR-6739-5p hsa-miR-6771-3p hsa-miR-6787-5p hsa-miR-6807-5p hsa-miR-6827-3p hsa-miR-6849-3p hsa-miR-6864-3p hsa-miR-7-5p hsa-miR-767-5p hsa-miR-769-5p hsa-miR-8485 hsa-miR-875-3p hsa-miR-877-3p hsa-miR-92a-3p hsa-miR-941
